# cotransporter

Organism: Homo sapiens
Source: Harmonizome dataset GeneRIF Biological Term Annotations
Set type: biological term
Association: gene-biological term associations from literature-supported statements describing functions of genes
Measurement: association by literature curation

Genes (33):
CA2, DDI2, ERBB2, FGF23, PRKAG1, SLC10A1, SLC12A1, SLC12A2, SLC12A3, SLC12A5, SLC12A6, SLC12A8, SLC13A2, SLC13A4, SLC15A2, SLC16A1, SLC22A5, SLC23A2, SLC34A1, SLC34A3, SLC4A10, SLC4A4, SLC4A7, SLC5A1, SLC5A2,
SLC5A4, SLC5A8, SLC6A6, SLC9A1, SORT1, STK39, TRPV5, WNK4
